Organism: Homo sapiens
Source: Harmonizome dataset HMDB Metabolites of Enzymes
Set type: metabolite
Association: protein-metabolite associations by manual literature curation
Measurement: association by literature curation

Genes (34):
- PNPLA3 (patatin like domain 3, 1-acylglycerol-3-phosphate O-acyltransferase)
- MOGAT1 (monoacylglycerol O-acyltransferase 1)
- LIPE (lipase E, hormone sensitive type)
- LPL (lipoprotein lipase)
- PNPLA4 (patatin like domain 4, phospholipase and triacylglycerol lipase)
- APOA4 (apolipoprotein A4)
- DGAT1 (diacylglycerol O-acyltransferase 1)
- CETP (cholesteryl ester transfer protein)
- APOB (apolipoprotein B)
- APOC3 (apolipoprotein C3)
- PNLIP (pancreatic lipase)
- CD36 (CD36 molecule (CD36 blood group))
- DGAT2 (diacylglycerol O-acyltransferase 2)
- MOGAT2 (monoacylglycerol O-acyltransferase 2)
- LIPA (lipase A, lysosomal acid type)
- APOA1 (apolipoprotein A1)
- MOGAT3 (monoacylglycerol O-acyltransferase 3)
- PNLIPRP1 (pancreatic lipase related protein 1)
- MGLL (monoglyceride lipase)
- LIPF (lipase F, gastric type)
- PNLIPRP2 (pancreatic lipase related protein 2 (gene/pseudogene))
- APOE (apolipoprotein E)
- PLB1 (phospholipase B1)
- P4HB (prolyl 4-hydroxylase subunit beta)
- CPT2 (carnitine palmitoyltransferase 2)
- LIPG (lipase G, endothelial type)
- CEL (carboxyl ester lipase)
- CES1 (carboxylesterase 1)
- CPT1A (carnitine palmitoyltransferase 1A)
- SLC27A1 (solute carrier family 27 member 1)
- CPT1B (carnitine palmitoyltransferase 1B)
- MTTP (microsomal triglyceride transfer protein)
- APOA5 (apolipoprotein A5)
- LIPC (lipase C, hepatic type)

Set: TG(20:1(11Z)/22:6(4Z,7Z,10Z,13Z,16Z,19Z)/18:3(9Z,12Z,15Z))
Link: http://www.hmdb.ca/metabolites/HMDB50844
